Transcription factor: SOX10 (SRY-box transcription factor 10)
Species: Homo sapiens
Database: DoRothEA
Confidence scale: A (highest, curated) to E (lowest, predicted from motifs or co-expression)

Confidence A, negative mode of regulation (2):
- DCT (dopachrome tautomerase)
- GJB1 (gap junction protein beta 1)

Confidence A, positive mode of regulation (14):
- MAG (myelin associated glycoprotein)
- PDGFRA (platelet derived growth factor receptor alpha)
- MBP (myelin basic protein)
- EGR2 (early growth response 2)
- RET (ret proto-oncogene)
- TYR (tyrosinase)
- COL11A2 (collagen type XI alpha 2 chain)
- ASCL1 (achaete-scute family bHLH transcription factor 1)
- GJC2 (gap junction protein gamma 2)
- EDNRB (endothelin receptor type B)
- MPZ (myelin protein zero)
- PLP1 (proteolipid protein 1)
- SOX6 (SRY-box transcription factor 6)
- MITF (melanocyte inducing transcription factor)
